Disease: bronchiolo-alveolar adenocarcinoma
Species: Xenopus tropicalis
Database: Alliance of Genome Resources disease annotations
Description: A lung adenocarcinoma characterized by a predominantly lepidic pattern and 5 mm or less invasion in greatest dimension.
Identifier: DOID:4926
Synonyms: alveolar adenocarcinoma; alveolar adenocarcinomas; alveolar carcinoma; alveolar carcinomas; Alveolar Cell Carcinoma; bronchioalveolar carcinoma
Parent terms: is a lung adenocarcinoma
Evidence codes: IEA electronic annotation

Associated genes (9):
- kras (KRAS proto-oncogene, GTPase): implicated via orthology, IEA based on Kras (Rno)
- ccnd1 (cyclin D1): marker via orthology, IEA based on CCND1 (Hsa)
- LOC101730710 (glutathione S-transferase P 1): implicated via orthology, IEA based on GSTP1 (Hsa)
- tp53 (tumor protein p53): implicated via orthology, IEA based on Tp53 (Rno)
- LOC100490385 (glutathione S-transferase P 1): implicated via orthology, IEA based on GSTP1 (Hsa)
- egfr (epidermal growth factor receptor): implicated via orthology, IEA based on EGFR (Hsa), Egfr (Rno) | marker via orthology, IEA based on EGFR (Hsa)
- egr1 (early growth response 1): marker via orthology, IEA based on EGR1 (Hsa)
- dnmt1 (DNA methyltransferase 1): marker via orthology, IEA based on DNMT1 (Hsa)
- alx4 (ALX homeobox 4): implicated via orthology, IEA based on ALX4 (Hsa)
